Organism: Homo sapiens
Source: Alliance of Genome Resources disease annotations
Evidence codes: IEP expression pattern

Associated genes (9):
- NOTCH1 (notch receptor 1): marker, IEP PMID:26951238
- EPHB4 (EPH receptor B4): marker, IEP PMID:26951238
- KDR (kinase insert domain receptor): marker, IEP PMID:26951238
- HEY2 (hes related family bHLH transcription factor with YRPW motif 2): marker, IEP PMID:26951238
- NOTCH4 (notch receptor 4): marker, IEP PMID:26951238
- HES1 (hes family bHLH transcription factor 1): marker, IEP PMID:26951238
- PTEN (phosphatase and tensin homolog): marker, IEP PMID:26951238
- HEY1 (hes related family bHLH transcription factor with YRPW motif 1): marker, IEP PMID:26951238
- DLL4 (delta like canonical Notch ligand 4): marker, IEP PMID:26951238

Disease: hemangiopericytoma
A hemangiopericytic tumor that is a soft tissue sarcoma and originates in the pericytes in the walls of capillaries.
Identifier: DOID:264
Synonyms: haemangiopericytic meningioma; hemangiopericytomas
Parent terms: is a connective tissue cancer; is a hemangiopericytic tumor
